A-375 cell
Homo sapiens, Enrichr library Tissue Protein Expression from ProteomicsDB

Set type: proteins with high abundance in a cell line or tissue by mass spectrometry
Resource: https://www.proteomicsdb.org/

Genes (301):
ACOD1, ACSBG2, AGMO, AIRE, ANKRD34A, ANKRD63, ARHGEF33, B3GAT2, BARX1, BEST4, BHLHE41, BIRC3, BPIFB6, BTC, C16orf86, C1orf159, C20orf202, C2orf78, CACNA1G, CCDC112, CCDC144A, CCDC159, CCDC160, CCDC169, CCDC38,
CCDC7, CCNB1IP1, CDC14B, CHRDL2, CHRM3, CLEC12B, CLSTN2, COL9A3, COQ2, CREM, CSF2RB, CSF3R, CT45A5, CTAG1A, CTRC, CX3CL1, CYP26C1, CYP27B1, DACT1, DAOA, DBNDD1, DCAF12L2, DCSTAMP, DDX11L8, DIPK1C,
DLG4, DMP1, DMRTA1, DNAJC14, DPY19L2, DQX1, DYDC2, EBF3, EDN3, EGR1, EID2, ELMOD3, EVX1, EYA1, FAM107A, FAM110B, FAM178B, FAM182A, FAM194C, FAM216A, FAM27D1, FAM47DP, FAM81A, FAM9C, FBXL16,
FNDC7, FOXC1, FPR3, FUT9, FZD8, GABRB1, GALNT13, GARIN5B, GCNT2P1, GCNT4, GDF6, GDF9, GDPD2, GDPD5, GOLGA6L2, GOLT1A, GPR149, GPR4, GPRC6A, GRIN3A, GRK7, GUCA1C, HAND2, HES2, HEYL,
HINFP, HOXA13, HOXA5, HOXB6, HOXC4, HS3ST2, HSF5, HSFX1, HUNK, ICAM4, IFIT1B, IFNW1, IFT70A, IKBKE-AS1, IL12RB1, IL36RN, INSYN2B, IRAK2, KAZN, KCNA3, KCNC4, KCNJ5, KCNQ5, KCNT1, KIAA0319,
KLB, KLF6, KLHL32, KY, LINC00324, LINC00471, LINC01546, LINC02877, LINC03042, LINGO2, LNX1, LRGUK, LRIT3, MAML2, MATCAP2, MATN4, MCOLN3, MDGA2, MEI1, MEOX2, MOB3C, MS4A18, MS4A7, MYLK4, NAA11,
NEK11, NIPAL3, NLRP7, NPR1, NPY2R, NRTN, NTF3, ONECUT1, ONECUT2, OPN5, OR14L1, OR2B2, OR4D1, OR51S1, OR52A5, OR5AC1, OR6J1, OTOG, OXER1, P2RX3, PAGE5, PARP3, PATE3, PCDHA12, PCDHA4,
PDC, PHOX2A, PIGZ, PILRB, PKDCC, PLA2G4C, PLEKHG7, PLIN5, PLPPR3, POM121L2, PPM1J, PPM1N, PPP1R26, PRECSIT, PRICKLE1, PROCA1, PRRT2, PSG4, PURG, RALYL, RASSF10, RASSF4, REP15, RNF103, RNF113B,
RNF144A, RNF148, RPTN, RXRG, S1PR2, SAMD3, SANBR, SCN2A, SCT, SERPINA11, SHC2, SIGLEC9, SLC13A3, SLC13A4, SLC1A1, SLC22A2, SLC2A11, SLC39A4, SLC5A8, SLC6A11, SLF2, SLITRK2, SNAPC2, SP5, SPACA1,
SPATA4, SPINK6, SPINK8, SPMIP2, SPMIP4, SRRM5, SSX2, SULT6B1, SYCE2, SYT8, TBX5, TCEAL9, TEDDM1, TEX47, TFAP2B, TFDP3, TKTL2, TLE2, TMC1, TMC2, TMC3, TMCC2, TMEM128, TMEM25, TMPRSS11A,
TMPRSS5, TOP6BL, TP53TG5, TRIM62, TRIM63, TRIM69, TRPM1, TSHR, TSPYL4, TTC16, TTC41P, TTLL10, TTLL9, TULP2, UCN3, UCP3, UGT3A2, UNC13A, USF3, VASH1, WASHC2A, WNT1, WNT6, XAF1, ZAR1L,
ZBED11, ZCCHC24, ZCWPW1, ZFHX3, ZFTA, ZNF132, ZNF165, ZNF236, ZNF287, ZNF30, ZNF354C, ZNF430, ZNF490, ZNF491, ZNF543, ZNF57, ZNF678, ZNF724, ZNF736, ZNF780B, ZNF804A, ZNF808, ZNF836, ZNF875, ZNF90,
ZSWIM6
